# PMC5869074 F1

Organism: Homo sapiens
Source: Enrichr library PFOCR Pathways 2023
Set type: genes read from a pathway figure of a published paper
Resource: https://pfocr.wikipathways.org/

Genes (11):
ATG12 ATG13 EEF2 EEF2K ULK1 ATG101 RHEB PTEN TSC1 ATF4 TSC2

Study: PMC5869074
